Organism: Homo sapiens
Source: ChEA3, GTEx co-expression library
Content: the 300 genes whose expression follows the factor's most closely across GTEx samples

Co-expressed genes (300):
TDG ZNF700 SNHG1 RCC2 ZBTB5 MTA2 ARHGEF5 MDM4 SEMA3F SRSF2 PTBP1 OTULIN SDC1 ADAT2 CCDC120 ATAD3B VPS35L GTPBP3 SH2D3A IRF6 TRIT1 F11R FAM161B TET3 NECTIN4
RTL6 RPS19 SDR42E1 CELSR1 CNOT9 GNL3 GRHL2 RDH13 ELK4 RPL18 GRB7 GRHL1 ZNF440 PLEKHN1 SNORA33 CBLC MAGI1-IT1 RHOV DHX15 ADAM15 SLC35F2 PTBP3 ZNF598 MIR205HG CARD14
TENT4A PKP3 LTB4R TRIM29 IFT38 BNIPL SH3GL1 LAD1 HNRNPD RPS28 NOP58 SACK1G RPL35 APRT ALS2CL STAP2 IRX4 RREB1 RPS6KB2 PPP1R13L SNORA41 TMEM79 IL36R ZNF317 SACK1H
ESRP1 TEN1 CA13 KDF1 PROM2 IL20RB HNRNPA1P33 JUP ETS2 REEP4 PPP4R3A LTB4R2 ATAD2B ITPKC APH1A CCDC137 SLC30A7 INO80D DGKA EVPL RPL28 EFNA4 VPS36 MALT1 GJB3
CCNL1 GSDMC PNMA1 GPR87 GTF3C2 RAB25 RAPGEFL1 MPZL3 CCDC92 PARD6G TP63 SINHCAF PKP1 KLF3 RPS5 C19orf33 NSUN2 GJB5 CRB3 ITFG1 ESRP2 TMEM184A VAMP8 ZC3H11A RNF14
DUS1L LYPD3 RAB38 SYTL1 ALDH3B2 PROSER1 RPS6KC1 ZNF207 PCGF3 SRSF4 TLCD3A CDCP1 ARHGEF19 DGUOK-AS1 ZNF562 PAIP2 NIPAL1 SPINT1 TMEM134 CDK2 SFN EPHX3 POLR1C SGPL1 SACK1C
STK24 TFAP2A CDC42BPG ADGRF4 TNS4 GPR157 RPS7 KLK11 CERS3 SERPINB5 ARHGEF35 ATP6V1C2 RACK1 LINC02560 SACK1B UBA6 PIM3 ZNF655 HNRNPAB RABGGTB RPL8 IKBKB PHLDB3 KLF5 VAV3
HES2 AQP3 CENPP CHMP4C SNHG17 FBL DDX55 RPLP1 KIFBP RPS15 ETV3 DNAAF9 PERP UGCG NFE2L3 TACSTD2 IQANK1 FRMD8 DMWD PTK6 SNRPB AMMECR1 SEMA4B RPL36 MAP3K6
RRP1 STARD5 CWH43 CAPNS2 PUM3 RPS2 ZNF800 NECTIN1 ZNF750 SULT2B1 ZCCHC8 PPRC1 AFDN BARD1 LARGE2 PLA2G3 RPLP0 PRRG2 RPL18A GID8 LARP4B TUFT1 G3BP1 TFAP2C CGRRF1
PRPF39 DSC3 GTF2H5 GAN SNORA64 RARG RELCH EIF2B5 C3orf52 GLTP ZBTB7B TTLL1 RPL27A SAPCD1 DLL1 PRRG4 POGLUT1 FAM110C IL18 RPL10A RABEP2 EFNA1 PGLYRP4 CDK3 LINS1
MIDEAS RPS15A GRHL3 HABP4 CD164L2 TGM5 TMPRSS13 COL7A1 AGPAT1 C6orf132 IGSF3 TP53AIP1 NCCRP1 PGLYRP3 PGAP2 NIPAL4 SOBP EIF4A1 IPPK EIF6 INAVA RIPK4 ZC3H12A IST1 CDCA4
LY6D ACBD3-AS1 EPHA2 DUSP7 SLC39A2 DHRS1 YRDC DAPL1 BICD2 SH3BP2 CRYBG1 SLC12A9-AS1 ELMO3 TAF6 ERCC5 ZNF600 CLDN1 SHB PRKD2 BCL2L10 SELENOI EPHA1 IFNLR1 SLC41A3 SACK1F

Transcription factor: ZNF121 (zinc finger protein 121)
